Set: Perisylvian Syndrome
Species: Homo sapiens
Database: Harmonizome dataset DisGeNET Gene-Disease Associations
Link: https://www.disgenet.org/browser/0/1/0/C1845668
Set type: disease
Association: gene-disease associations curated from genetic association studies
Measurement: genetic association by data aggregation from genome-wide association and other genetic association studies

Genes (14):
ADGRG1, AKT1, BCL2, BICD2, CCND2, FOXP2, MCF2, PI4KA, PIK3CA, PIK3CB, PIK3CD, PIK3CG, PIK3R2, SRPX2
